Organism: Homo sapiens
Source: DSigDB
Evidence: Therapeutic Target Database

Inhibitor (5):
- CHRM1 (cholinergic receptor muscarinic 1)
- CHRM2 (cholinergic receptor muscarinic 2)
- CHRM3 (cholinergic receptor muscarinic 3)
- CHRM4 (cholinergic receptor muscarinic 4)
- CHRM5 (cholinergic receptor muscarinic 5)

Compound: SULFOARECOLINE IODIDE
